agammaglobulinemia
Rattus norvegicus, Alliance of Genome Resources disease annotations

A B cell deficiency that is caused by a reduction in all types of gamma globulins.

Identifier: DOID:2583
Synonyms: agammaglobulinemias; hypogammaglobulinemia; hypogammaglobulinemias; mu heavy chain deficiency
Parent terms: is a monogenic disease; is a lymphoproliferative syndrome; is a B cell deficiency; is a blood protein disease
Child terms with annotated genes: agammaglobulinemia 4 (1); isolated growth hormone deficiency type III (1); immunodeficiency 100 (3); neurodevelopmental disorder with hypotonia, poor growth, dysmorphic facies, and agammaglobulinemia (1); agammaglobulinemia 5 (1); agammaglobulinemia 2 (1); agammaglobulinemia 1 (1); agammaglobulinemia 3 (1); agammaglobulinemia 6 (1); agammaglobulinemia 7 (1); agammaglobulinemia 9 (1); agammaglobulinemia 10 (1); autosomal recessive osteopetrosis 7 (1); immunodeficiency 59 (1); common variable immunodeficiency (23); X-linked agammaglobulinemia (3); adenosine deaminase deficiency (1); Agammaglobulinemia 8 (1)
Evidence codes: IEA electronic annotation

Associated genes (3):
- Blnk (B-cell linker): implicated via orthology, IEA based on BLNK (Hsa)
- Btk (Bruton tyrosine kinase): implicated via orthology, IEA based on BTK (Hsa)
- Lrrc8a (leucine rich repeat containing 8 VRAC subunit A): implicated via orthology, IEA based on LRRC8A (Hsa)

Further genes annotated to more specific terms (39):
Ada, Cd19, Cd79a, Cd79b, Cd81, Cr2, Dclre1c, Fcgr2a, Fcgr2al1, Hyou1, Icos, Ighe, Igll1, Ikzf1, Il21, Il21r, Irf2bp2, Lrba, Mbl2, Ms4a1, Nfkb1, Nfkb2, Oas1a, Oas1b, Oas1d,
Pecam1, Pik3r1, Prkcd, RT1-B, RT1-Bb, Sec61a1, Sel1l, Sh3kbp1, Slc39a7, Spi1, Tcf3, Tnfrsf11a, Tnfrsf13b, Tnfrsf13c
